Gene list: TG(20:3n6/20:4(5Z,8Z,11Z,14Z)/22:4(7Z,10Z,13Z,16Z))
Species: Homo sapiens
Database: Harmonizome dataset HMDB Metabolites of Enzymes
Link: http://www.hmdb.ca/metabolites/HMDB53884
Set type: metabolite
Association: protein-metabolite associations by manual literature curation
Measurement: association by literature curation

Genes (34):
APOA1, APOA4, APOA5, APOB, APOC3, APOE, CD36, CEL, CES1, CETP, CPT1A, CPT1B, CPT2, DGAT1, DGAT2, LIPA, LIPC, LIPE, LIPF, LIPG, LPL, MGLL, MOGAT1, MOGAT2, MOGAT3,
MTTP, P4HB, PLB1, PNLIP, PNLIPRP1, PNLIPRP2, PNPLA3, PNPLA4, SLC27A1
